neurotransmitter receptor transport to postsynaptic membrane (GO:0098969)
Mus musculus, miEAA, GO Annotations indirect mature

microRNAs (7):
- mmu-miR-9-5p
- mmu-let-7b-5p
- mmu-miR-451a
- mmu-miR-136-5p
- mmu-miR-15a-5p
- mmu-miR-758-3p
- mmu-miR-223-3p
